Gene list: Membrane Fusion (GO:0061025)
Species: Homo sapiens
Database: Enrichr library GO Biological Process 2026
Set type: genes annotated to a Gene Ontology biological process
Resource: http://www.geneontology.org/

Genes (24):
SNAP29, RAB5A, VAPA, CHP1, RABIF, ACE2, GCA, VPS33B, NSFL1C, OTOF, UBXN2A, RIMS1, VAMP3, RABEP1, USO1, DPP4, HACE1, VAMP2, NAPA, STX3, NAPG, HUWE1, DCSTAMP, UBXN2B
